symbiont-mediated evasion of host immune response
Nakaseomyces glabratus CBS 138, Gene Ontology annotations

A process by which an organism avoids the effects of the host organism's immune response. The host is defined as the larger of the organisms involved in a symbiotic interaction.

Identifier: GO:0042783
Synonyms: evasion of host immune response; immune evasion
Parent terms: is a symbiont-mediated perturbation of host immune response; is a response to host immune response
Aspect: biological process
Evidence codes: IMP mutant phenotype

Genes annotated directly (1):
- HAA1 (Haa1p): acts upstream of or within, IMP PMID:40973158
